GO term: acetyltransferase complex
Species: Saccharomyces cerevisiae S288C
Database: Gene Ontology annotations
Description: A protein complex which is capable of acetyltransferase activity.
Identifier: GO:1902493
Parent terms: is a transferase complex
Child terms with annotated genes: protein acetyltransferase complex (59); pyruvate dehydrogenase complex (5)
Aspect: cellular component
Evidence codes: IEA electronic annotation

Genes annotated directly (2):
- PDX1 (Pdx1p): part of, IEA
- LAT1 (dihydrolipoyllysine-residue acetyltransferase): part of, IEA

Further genes annotated to more specific terms (62):
ACT1, ADA2, AHC1, AHC2, ARD1, ARG2, ARP4, ARP7, ASF1, CHD1, EAF1, EAF3, EAF5, EAF6, EAF7, EPL1, ESA1, GCN5, HAT1, HAT2, HFI1, HIF1, HPA2, LPD1, MAK10,
MAK3, MAK31, MDM20, NAT1, NAT3, NAT5, NGG1, NTO1, PBS2, PDA1, PDB1, PDP3, RTT109, SAS2, SAS3, SGF11, SGF29, SGF73, SPT20, SPT3, SPT7, SPT8, SUS1, SWC4, SWD3,
TAF10, TAF12, TAF14, TAF5, TAF6, TAF9, TRA1, UBP8, VPS75, YAF9, YNG1, YNG2
